3-Methylglutaconic Aciduria Type III
Rattus norvegicus, SMPDB, Enrichment Map gene sets

Identifier: SMP0000140
Note: members projected from human orthologs

Genes (26):
- Bcat1 (branched chain amino acid transaminase 1)
- Ivd (isovaleryl-CoA dehydrogenase)
- Hibadh (3-hydroxyisobutyrate dehydrogenase)
- Abat (4-aminobutyrate aminotransferase)
- Hibch (3-hydroxyisobutyryl-CoA hydrolase)
- Acaa2 (acetyl-CoA acyltransferase 2)
- Hmgcl (3-hydroxy-3-methylglutaryl-CoA lyase)
- Acadm (acyl-CoA dehydrogenase medium chain)
- Pccb (propionyl-CoA carboxylase subunit beta)
- Mccc1 (methylcrotonyl-CoA carboxylase subunit 1)
- Acat1 (acetyl-CoA acetyltransferase 1)
- Oxct1 (3-oxoacid CoA transferase 1)
- Auh (AU RNA binding methylglutaconyl-CoA hydratase)
- Dbt (dihydrolipoamide branched chain transacylase E2)
- Bckdhb (branched chain keto acid dehydrogenase E1 subunit beta)
- Acads (acyl-CoA dehydrogenase short chain)
- Hmgcs2 (3-hydroxy-3-methylglutaryl-CoA synthase 2)
- Aox1 (aldehyde oxidase 1)
- Aldh2 (aldehyde dehydrogenase 2 family member)
- Acadsb (acyl-CoA dehydrogenase, short/branched chain)
- Echs1 (enoyl-CoA hydratase, short chain 1)
- Mccc2 (methylcrotonyl-CoA carboxylase subunit 2)
- Aldh6a1 (aldehyde dehydrogenase 6 family, member A1)
- Bckdha (branched chain keto acid dehydrogenase E1 subunit alpha)
- Hsd17b10 (hydroxysteroid (17-beta) dehydrogenase 10)
- Dld (dihydrolipoamide dehydrogenase)
